Gene group: Cop9 signalosome (COP9)
Species: Drosophila melanogaster
Database: FlyBase gene groups
Identifier: FBgg0000152
Parent terms: subgroup of Cop9 signalosome complexes (COP9-C)

Members (8):
- alien (alien)
- CSN1b (COP9 signalosome subunit 1b)
- CSN3 (COP9 signalosome subunit 3)
- CSN4 (COP9 signalosome subunit 4)
- CSN5 (COP9 signalosome subunit 5)
- CSN6 (COP9 signalosome subunit 6)
- CSN7 (COP9 signalosome subunit 7)
- CSN8 (COP9 signalosome subunit 8)
